# TLX1 (T cell leukemia homeobox 1)

Organism: Homo sapiens
Source: ChEA3 tissue library, osteoblast
Content: genes co-expressed with the factor in samples of this tissue

Co-expressed genes (300):
DCAF12L1, NHLH2, PPP1R16B, OR2B2, IFNLR1, HERC5, DMBT1, ABCG1, RNF157, INAVA, F11R, SCN5A, UCP2, INPP5D, RP11-507D14.4, ZYG11A, CADM4, HMGB3P6, ARAP2, PNPT1, ZNF620, GABRD, GAST, NLRP3, NUP210,
CASR, CLPSL2, FAM163A, PUDPP2, DENND1C, RP11-69M1.1, CLDN5, KIF5A, MAP3K9, DHFR, RPS3, CSAG1, AC092570.4, NFE2L3, CD34, EEF1A1, RACK1, PM20D2, FOXRED1, RPS17P11, CCNB1, PAK6, TTC39DP, RP11-432M8.12, AC092570.3,
DBF4B, IFIT3, PPM1G, SEPTIN3, CKMT1A, CHST4, PLEKHB1, AGBL5, NEK2P2, GAPDH, HPCAL4, MYBPC2, LPAR3, CSAG3, B2M, LAMC3, KRT18P17, FMNL1, GPR32P1, RAB39A, LLGL2, SHF, GLO1, AP1M2, AS3MT,
ABI3, SMIM45, RPSA, IFIT1, CGN, TK1, CDC20, AIF1L, HMMR, RPL7A, CPVL, RBBP7, DEFA8P, RBM38, RPS3AP52, AQP6, BIRC5, PELP1, XRCC6, DRAXIN, CYFIP2, CHEK2, RTBDN, PTMA, GMPS,
ARRB2, SLAMF7, USP43, MCIDAS, EEF1G, H1-0, HDAC3, IL2RB, CACNA1S, SHMT1, LARGE2, KCNAB3, RP11-566K19.5, RP11-284B18.3, CNOT10, FN3KRP, IFIT2, GRHL3, PCBP2, NOD2, NR6A1, MSH2, PRKCQ, C12orf43, MGME1,
AURKB, CCNB2, GINS4, MYBL2, HDGF, ETV4, OTOF, FA2H, KLHDC4, TMEM215, ABCC8, NOP9, NCAPD2, SLC37A4, HNRNPA1, PKN3, FOXM1, GUCY2D, ILRUN, PLSCR1, ECT2, GOT2, PRUNE1P1, ST8SIA6, RPS3A,
RSAD2, ASF1B, UBB, DEFA11P, POLR2D, VPS33A, KIAA1958, DDX60, TIPE1, PPY, TIE1, HNRNPC, RHBDL3, AURKA, DENND2A, RPL8, TYMS, RPS6, MYRF, RBPMS2, AK7, CDC25C, REEP2, CEP76, NPM1,
SELP, PAF1, KCNK5, PIK3AP1, CDT1, MX1, OAS3, GTF3C5, RPL13, MTCO2P19, POLR3G, UTP18, NDUFV1, MTBP, NUDT21, MFSD6L, PCNA, KIF5C, AHCY, DDX27, CCT4, CPSF3, FBL, OASL, RPRML,
PAAF1, PRRG4, GINS1, RPS6KA1, TECR, PSME1, UBE2S, UQCC1, CWH43, TMEM106C, TFAM, KCNG3, TTK, LCE1B, LGALS9C, UBE2C, TP53, MRPL38, RFC5, MYO5C, RP11-736N17.11, MCM7, IMPDH2, SNRPB, FSD1,
ALDH7A1, PRR19, GNAT1, UBL7, JUP, SEMA6B, MYRIP, MCM2, TUBB8, ZDHHC19, RPL35, SH3BP1, NELFCD, MACROH2A1, GGA2, TERF2, SLC12A5, SOX7, GPR55, HPCA, XRCC3, FXYD2, SLC52A1, LAT2, NPBWR1,
CSE1L, RPL14, SPATA32, POC1A, CHAF1B, ACTN2, USP39, BUB1, RFX5, FANCG, EXOSC2, NPFFR2, TUBB4B, STXBP2, SLC25A10, HERC6, H2AX, PLS1, PRSS33, RACGAP1, SLC25A5, NASP, NCAPH, NUP107, RPL5,
NDC80, MASTL, PHF19, RUVBL2, DRG2, MRPL49, RPA2, POLA2, FDXR, CKAP2L, OVOS2P, ALOX5, RP5-1119A7.11, OR7E11P, CST1, ZDHHC22, SPINT1, GHRH, MICB, MYO1A, NUP88, COL2A1, UBOX5, KIF22, GYG2
